Transcription factor: ZNF524 (zinc finger protein 524)
Species: Homo sapiens
Database: ChEA3, Enrichr query co-occurrence library
Content: the 300 genes that most often appear with the factor in gene lists submitted for enrichment analysis

Co-occurring genes (293):
BHLHE40, MRPL41, GDF15, NCOA3, JUNB, EGR1, PKN1, SCAND1, MRPS12, HSPB1, JUND, DDIT4, GRN, CSTB, LRIG1, CDKN1A, JOSD2, ZNF579, ITM2C, TSPO, GC, MLF2, FOS, CTSD, ALKBH7,
PGLS, DDOST, HOOK2, RABAC1, SYTL1, NOP53, DPM3, MKNK2, CCDC85B, JUN, BCL3, ATP5F1D, SMIM29, BBC3, MCRIP2, CEBPD, PRKCSH, MXD4, NEURL1, FBXL15, TMEM160, NUPR1, IRF7, RNPEPL1, PPDPF,
ZNF467, ZNF358, HCFC1R1, H1-10, CTDSP2, YPEL3, SERTAD1, CEBPB, SSBP4, AURKB, ISG15, EPN1, ZNF219, NME3, H1-2, CST3, DPP7, ID1, H2AX, FSCN1, ID3, IER2, MIB2, ABCB1, ANTKMT,
PHLDA3, NDUFS7, ZBTB7B, TM7SF2, PTP4A3, DHRS3, LGALS1, ZNHIT2, UBALD1, ZNF581, TSC22D3, GALK1, BCL6, CIRBP, KIFC2, COMTD1, REXO2, NR2F6, GPX1, GATD3, DUSP12, GADD45B, NAPSA, GAMT, UBXN6,
HES6, NR5A1, IER3, IRF2BP1, CKB, CRIP2, ZFP36L2, SAC3D1, RRAS, DDR2, TXNIP, S100A6, PPP1R15A, TSSC4, IRF2BPL, FBXW5, ECH1, TLE5, RPS19BP1, AURKAIP1, HHAT, NDUFB7, CORO1B, FAM89B, HES4,
AGPAT2, TNFRSF14, NR1H2, TMEM134, CYBA, GUK1, KLF2, GAA, HAGHL, METRN, ZNF580, ABTB1, CEBPA, TSPAN4, FKBP8, CFD, MVP, ZFP36, OCEL1, MBD3, REX1BD, SLC2A4RG, MYC, POLD4, KLF9,
PRR7, CD82, FCGRT, BTG1, CNRIP1, CDT1, PXDN, TRABD, SLC33A2, AMDHD2, AHNAK, PIGQ, APRT, FASN, RNF126, RXRA, H2AC6, SH3BGRL3, BTG2, TMEM141, PIDD1, STK11, ZNF787, DNPEP, TRIM8,
CPTP, MRPL12, FTH1, IER5L, CIC, ABHD8, GPX4, TIGD5, SDF2L1, SIVA1, PRNP, TRAPPC5, MT2A, SPATA2L, ARID5B, RPS15, PHPT1, EVA1B, RELB, SPHK2, CTXN1, SREBF1, MRTFA, PYCARD, TIMP1,
GADD45G, NPDC1, BAX, ZNF628, TRAPPC6A, CITED2, CHCHD10, MRPS7, KLF6, DDIT3, TCIRG1, TAGLN2, ATF3, AGRN, SLC75A1, RPS9, RASSF7, RAB40C, ABHD17A, HSPBP1, POLD1, FADS1, MACROD1, CITED4, RPL28,
ALDOA, HYAL1, SF3A2, BLVRB, MPG, PAXX, FANCA, PARP10, VSIG2, PLEKHF1, XAB2, MVD, SQSTM1, NDUFS8, TP53INP1, ISYNA1, CUEDC1, LRFN4, ACADS, GNB2, ORAI3, IFI6, RHOC, EIF4EBP1, ARHGDIA,
RFNG, VPS28, ZDHHC12, SIX5, EMP3, PNPLA2, GNPDA1, MCRIP1, LGALS3, TUBA1A, FAAP20, TMEM132A, EFHD2, AGTRAP, TMUB1, GADD45A, AP2S1, ID2, GRINA, KLHL24, TPGS1, TINAGL1, CORO1A, MRPL13, SHISA5,
TST, CROCC, DHCR7, LRP10, SPSB3, BAD, GPR137, SSNA1, GCHFR, EFNA1, WBP2, RHOB, PLEC, LMNA, S100A10, YIF1B, SLC27A1, MIDN
